Organism: Nakaseomyces glabratus CBS 138
Source: Gene Ontology annotations
Aspect: cellular component
Evidence codes: IEA electronic annotation

Genes annotated directly (3):
- CAGL0L10604g: located in, IEA
- CAGL0H05533g: located in, IEA
- CAGL0F00495g: located in, IEA

Further genes annotated to more specific terms (15):
- ATG1 (serine/threonine protein kinase ATG1)
- CAGL0H03729g
- CAGL0K02761g
- CAGL0E02607g
- CAGL0D05852g
- CAGL0E00649g
- VMA13 (H(+)-transporting V1 sector ATPase subunit H)
- CAGL0I03652g
- PEP12 (SNAP receptor PEP12)
- VPS27 (ESCRT-0 subunit protein VPS27)
- PHM4
- CAGL0M00352g
- CAGL0J05104g
- CAGL0G06138g
- CAGL0F08987g

GO term: vacuolar membrane
The lipid bilayer surrounding the vacuole and separating its contents from the cytoplasm of the cell.
Identifier: GO:0005774
Parent terms: is a bounding membrane of organelle; part of vacuole
Child terms with annotated genes: vacuolar proton-transporting V-type ATPase complex (2); lytic vacuole membrane (13)
